Experiment (factor, PMID, method, cell type, species): PAX6 23342162 CHIPCHIP BETAFORBRAINLENS MOUSE
Species: Mus musculus (genes given as human orthologs)
Database: ChEA3, literature ChIP-seq library
Content: genes bound by the factor in one published ChIP-seq study

Putative targets (730):
CDC73, SPIN1, POU1F1, CELF4, CEP70, CD82, ZDHHC9, RAB5C, S1PR4, LPCAT1, EDEM2, DNAJC16, GPR107, PIGG, PLIN3, CHSY3, CARD9, SASH1, DNMT3A, CRISPLD2, ACCS, CNTNAP1, PPP2R2D, BUB3, EXT1,
IL38, CASQ1, CCNI, PCDHB6, SRY, CHRNB2, MTCP1, A4GALT, H4C1, PHACTR4, NEDD1, EGLN1, GNG2, PCDHGA6, DUSP23, RALYL, FCHSD1, MBTPS2, TREX2, PBLD, THNSL1, VPS35, PIP5KL1, RNF2, BLTP3A,
RNASE11, JAG2, PIK3R1, SLC47A1, AGGF1, CAPN2, BIRC2, TMPRSS4, BTK, NELFCD, CSNK1G1, PDGFRB, ST6GALNAC5, B3GALT2, CENPI, SLC9A5, SVBP, SULT1A1, CHCHD5, RPL10A, NAV1, NOP56, TRIM24, ACTBL2, DEPDC1,
SNAPC3, EPB41L1, TTYH2, ATG4D, MRGPRE, GTPBP6, ULK1, GTF3C1, SLC25A45, SLC22A8, GLG1, E2F5, DIS3L, POU5F1, BLCAP, PLG, PSENEN, IRF9, CNGA4, HSPA14, TCEAL6, GOLT1B, LSG1, CAP1, TOP3A,
BTF3, MOB1A, ECE2, H3C6, GPSM2, KHDRBS3, RAG1, NEDD9, PSME2, SERPINA6, NMNAT3, L3MBTL3, TGM6, RPL7A, AMT, LDOC1, SPINK5, ALG5, RBMY1A1, MTCH1, ARPC3, TMPRSS2, RAB18, PSMC4, USP2,
NDUFS8, CCDC93, MYO5A, C1QL3, ATE1, ANKRD40, ARHGEF7, HMOX2, RNASE1, TMEM134, TMEM167B, CDC50B, CYP27B1, ERGIC2, DRC8, TBC1D17, CIAO3, IL3RA, MBNL3, BRCC3, SPAG1, TMEM106C, P4HB, RELT, MMP11,
PCDHA3, H2BC4, MSGN1, RPL37, RRP1, ERMAP, SCFD1, MAP2K3, ERCC8, KAZALD1, KHSRP, PPP1CB, IL9R, MRPL41, RLIM, LOXL3, KLK6, RFNG, CEP290, HSF1, CYLC1, CD164, ANKRD6, KCNMB2, COL4A6,
CHD2, SYT11, KLHL7, DKC1, AGTR1, CDNF, SLC15A1, GSTM1, PNPLA7, KIF1B, RPL36A, SMC2, HIGD1C, ITCH, CCND1, GGNBP2, METTL27, ACIN1, NEK1, MRM1, SPATA17, TRIM28, YPEL3, GREM2, ADPRH,
KLK1, BCL2, ARAP3, FOS, ESR1, SLC30A5, HOXA13, C2CD3, MED21, POU2F1, RBM12B, UCHL5, RDH14, KRTAP16-1, SURF6, PMEPA1, PAK1IP1, NHERF1, ASPA, CYP20A1, H3C1, HELB, SYCP1, GPS1, AGXT,
WNT10A, RPL36AL, MCRS1, TNFRSF21, PPP6R3, UBL4A, KLHL1, DCK, TUSC2, NR4A2, MLXIP, MLPH, TPSB2, H4C14, NQO1, PICALM, FAT2, MLLT3, PCNX1, ARRDC4, ARID4B, MAPDA, ARL8A, ANKRA2, TDP2,
TOR1AIP1, DNAJC6, CD80, OXTR, GCK, ACTR1B, ARFGAP3, EPAS1, GBE1, ZDHHC16, DDN, LACTB, RFFL, STIL, TACC2, LRG1, H3C11, TOR1AIP2, SLC7A4, NUP54, BRD9, WDR13, BUD13, TUBB4B, SEMA6B,
RHOC, H1-5, PEX13, SH3TC2, KLHL15, BET1L, KRT5, SGK3, PNLIP, PSMC5, USP26, DERL2, PABPC1, BCL2L2, TMC7, RHOH, ARPC5, HYAL6P, ERP27, KDM6A, ECT2, MGP, DNALI1, DUOXA2, UTF1,
NT5DC2, USHBP1, KLRC2, KIRREL2, CLDN10, NRL, FAM174A, SETD2, SLC9A9, RGS13, PAX6, SLC2A3, PON2, SMCR8, AOX1, FANCB, PDK2, SFXN1, DLGAP2, GAA, SIRPA, SP4, NPHS1, GUCA1A, NGB,
DNAAF4, PADI6, CNGA2, KLF4, CDK13, RBM38, KCTD19, NECTIN3, GGPS1, ARHGEF16, FGB, KLRC3, NUSAP1, CALM2, S100A13, MBIP, HERC4, UBC, ADPRS, CACNA1A, LHX6, PRPF6, NUF2, ARMCX3, PUS10,
IFNA6, KCNRG, RASSF6, IFNA5, DOC2A, CLDN12, RIPK2, LAMTOR5, ECI1, YIPF5, PEBP1, MAPT, CFL1, BCL10, TBC1D9B, NFAT5, RXRA, MMP9, H2BC26, TMIE, ELMOD3, SLC25A3, TNFSF15, GJB2, FOXD4,
MORF4L2, BBS1, DHX37, COG2, PPFIA2, RBBP7, TM2D2, CD163L1, GDI1, LAMTOR2, SIN3A, MICALL2, DDX49, UFD1, TENT2, FASTKD4, MMP15, AGMAT, GNG5, DDX3Y, VAMP4, XBP1, STARD8, INTS2, CCT6B,
AFAP1L2, KHDRBS2, RBM26, SLC5A10, SYNJ2, BRSK1, LANCL2, EFNB2, PPP1R3F, ADAM18, CEBPE, PTPRQ, OFD1, SLC5A6, DNAJC5, RPS9, KRT34, PITRM1, TPRKB, LRRC32, SPATA22, GALE, ZWILCH, GOSR2, EEF2K,
UROC1, FLAD1, CCDC88C, HLCS, BCAR3, NXPH1, SCN2A, EIF4A2, METTL5, CRIPTO, ZFP14, RBFOX1, HNMT, EPC2, MRPS30, PAFAH2, PLA2G15, CDCA8, FBXL14, COL12A1, SEC13, REEP2, F2, PNPO, TFF1,
SLC8A1, NELFB, OCM, POP4, DGKG, WDR4, CHRNA2, RTN4, NKX3-1, ALDH1A2, FRMD8, CLDN8, ACOT13, SAMD4A, RASSF1, ATPAF2, ATP6V1G3, AKT1S1, SLAMF6, SNCA, MOB3A, KCTD3, ST8SIA1, RAN, SGTA,
TM7SF3, CENPN, SERPINB2, H2AC25, GHR, MTPAP, GOLM2, STXBP5, SCO2, ALDH1A1, PTPRCAP, DNM3, TSGA10, UVRAG, COL1A1, METTL4, USP49, NEUROG2, HRH3, IFNA1, TMX1, P2RX5, TRPM2, MED18, FBXO4,
COMMD1, NCOA2, TXK, IL17RD, MED23, INTS1, RHBDD2, THOC7, GATB, CFD, TMEM37, BRF1, SARDH, MUC5AC, S100A1, SNAPC5, CASP9, RIC8B, MYO1E, HNRNPLL, PCBP1, NFKBIZ, LRCH4, ADAM9, TBX6,
HELLS, FAM234A, HOOK2, HDAC8, TMED2, RFX4, CCR10, CRIP1, GFAP, OPRD1, SSTR1, KRT31, CARD10, PAPOLG, TIMM50, SEC23IP, AP1G1, PSD2, GPX7, MED22, APEX1, NINJ1, ABCA7, CRTC2, MME,
EFCAB3, CLEC1B, ARPC1A, CETN3, TASP1, GZMM, ATP4B, C1D, MAP4K1, NFKB2, TAF5L, PCDHA4, GRIK1, MRPS2, ZNRF4, BST1, PLIN2, ARHGAP24, NOL4, OTX2, TRIP13, TMEM107, SAMD10, LGMN, ARID5B,
MAGEE2, PMP22, QRICH2, H2AC6, SDK2, LETMD1, APPL1, POLR3F, STX19, FHOD1, ZFP36L2, TRIP4, COPE, PIK3R6, KIF7, CCNT1, ARL10, STOML2, FKBP8, SEMA6D, GDAP1L1, MMUT, IL22RA1, ARTN, DOK1,
RHOF, MUC5B, IKZF2, PACSIN1, RAB3C, GPD1, CRTAC1, KRT77, ELP6, MCM5, YKT6, PTP4A3, RSBN1, SSPN, SPAG9, ABL1, PGLYRP3, CHCHD10, ALDH1L2, CCDC6, RAB40B, EIF3K, GLRA3, APLP2, SRSF3,
AGER, SHC1, CCDC13, SURF2, SLC6A17, PCDHGA10, CXCR5, MCF2L, SLC25A29, PTRH2, RWDD2A, TMEM67, KIF21B, POU4F1, RPL11, SRA1, MED12, SLITRK3, ISL1, UACA, LECT2, LGALS1, PRKCH, NRP2, PIGO,
EME1, TBC1D9, RHBDD1, ID2, ADGRB2, CDC45, LSM11, AGAP1, LRP12, EIF5B, UTS2B, SCRN2, TTC39A, VPS28, MFHAS1, NSMCE2, ATP5PB, BPTF, ACSBG2, TTC21A, CASP14, LSM5, MTMR9, PLRG1, SLC35B1,
DPM2, H1-1, H2BC1, PCDHGB7, BAHCC1, TTC24, SOCS1, EPC1, UROS, SNIP1, GRHL3, TRIM59, FNBP1, TBL1XR1, POLR2K, IQGAP3, MUS81, VPS13C, PYHIN1, KLRK1, ARMCX6, TRAPPC2, CXCR6, VMP1, MFF,
RCN1, SLCO3A1, MTCH2, OIP5, UBE2E3, PLA2G4B, RTN1, MED4, C2, RPL39, SLC33A2, IKZF4, NEIL3, NUDCD1, TRAF6, DUOX2, DDX52, GORASP1, RYK, CERT1, HS6ST2, CTBP1, ABCA6, ZBTB38, PPP2CA,
RO60, LRRC2, PCDHGA12, PLA2G5, RAI1
